# Alveolar macrophage - Respiratory System

Organism: Homo sapiens
Source: Enrichr library HuBMAP ASCTplusB augmented 2022
Set type: marker genes of a cell type
Resource: https://hubmapconsortium.github.io/ccf-asct-reporter/

Genes (102):
- AIF1 (allograft inflammatory factor 1)
- APOBR (apolipoprotein B receptor)
- APOC4-APOC2 (APOC4-APOC2 readthrough (NMD candidate))
- AQP9 (aquaporin 9)
- C1orf162 (chromosome 1 open reading frame 162)
- C1QA (complement C1q A chain)
- C1QB (complement C1q B chain)
- C1QC (complement C1q C chain)
- C3AR1 (complement C3a receptor 1)
- CCL18 (C-C motif chemokine ligand 18)
- CCL23 (C-C motif chemokine ligand 23)
- CCR1 (C-C motif chemokine receptor 1)
- CCR5 (C-C motif chemokine receptor 5)
- CD163 (CD163 molecule)
- CD300A (CD300a molecule)
- CD300C (CD300c molecule)
- CD300LB (CD300 molecule like family member b)
- CD300LF (CD300 molecule like family member f)
- CD48 (CD48 molecule)
- CD52 (CD52 molecule)
- CD53 (CD53 molecule)
- CD86 (CD86 molecule)
- CD93 (CD93 molecule)
- CLEC10A (C-type lectin domain containing 10A)
- CLEC12A (C-type lectin domain family 12 member A)
- CLEC5A (C-type lectin domain containing 5A)
- CSF2RB (colony stimulating factor 2 receptor subunit beta)
- CYBB (cytochrome b-245 beta chain)
- DOK2 (docking protein 2)
- FABP4 (fatty acid binding protein 4)
- FCER1G (Fc epsilon receptor Ig)
- FCGR1A (Fc gamma receptor Ia)
- FCGR2B (Fc gamma receptor IIb)
- FCGR3A (Fc gamma receptor IIIa)
- FCGR3B (Fc gamma receptor IIIb)
- FGD2 (FYVE, RhoGEF and PH domain containing 2)
- FGR (FGR proto-oncogene, Src family tyrosine kinase)
- FOLR2 (folate receptor beta)
- FPR1 (formyl peptide receptor 1)
- FPR3 (formyl peptide receptor 3)
- GIMAP4 (GTPase, IMAP family member 4)
- GIMAP5 (GTPase, IMAP family member 5)
- GIMAP6 (GTPase, IMAP family member 6)
- GIMAP8 (GTPase, IMAP family member 8)
- HAVCR2 (hepatitis A virus cellular receptor 2)
- HCK (HCK proto-oncogene, Src family tyrosine kinase)
- HK3 (hexokinase 3)
- HLA-DPA1 (major histocompatibility complex, class II, DP alpha 1)
- HLA-DPB1 (major histocompatibility complex, class II, DP beta 1)
- HLA-DRA (major histocompatibility complex, class II, DR alpha)
- HLA-DRB1 (major histocompatibility complex, class II, DR beta 1)
- IGSF6 (immunoglobulin superfamily member 6)
- IL10RA (interleukin 10 receptor subunit alpha)
- ITGAL (integrin subunit alpha L)
- ITGAX (integrin subunit alpha X)
- JAML (junction adhesion molecule like)
- LAIR1 (leukocyte associated immunoglobulin like receptor 1)
- LAPTM5 (lysosomal protein transmembrane 5)
- LCP2 (lymphocyte cytosolic protein 2)
- LILRB2 (leukocyte immunoglobulin like receptor B2)
- LILRB4 (leukocyte immunoglobulin like receptor B4)
- LY86 (lymphocyte antigen 86)
- LYZ (lysozyme)
- MARCO (macrophage receptor with collagenous structure)
- MCEMP1 (mast cell expressed membrane protein 1)
- MNDA (myeloid cell nuclear differentiation antigen)
- MPEG1 (macrophage expressed 1)
- MRC1 (mannose receptor C-type 1)
- MS4A14 (membrane spanning 4-domains A14)
- MS4A4A (membrane spanning 4-domains A4A)
- MS4A6A (membrane spanning 4-domains A6A)
- MS4A7 (membrane spanning 4-domains A7)
- MSR1 (macrophage scavenger receptor 1)
- MYO1G (myosin IG)
- NCF4 (neutrophil cytosolic factor 4)
- NCKAP1L (NCK associated protein 1 like)
- P2RY13 (purinergic receptor P2Y13)
- PARVG (parvin gamma)
- PECAM1 (platelet and endothelial cell adhesion molecule 1)
- PIK3R5 (phosphoinositide-3-kinase regulatory subunit 5)
- PLEK (pleckstrin)
- PTPRC (protein tyrosine phosphatase receptor type C)
- RASAL3 (RAS protein activator like 3)
- RNASE6 (ribonuclease A family member 6)
- SAMSN1 (SAM domain, SH3 domain and nuclear localization signals 1)
- SASH3 (SAM and SH3 domain containing 3)
- SFTPA1 (surfactant protein A1)
- SFTPA2 (surfactant protein A2)
- SFTPC (surfactant protein C)
- SIGLEC1 (sialic acid binding Ig like lectin 1)
- SIGLEC7 (sialic acid binding Ig like lectin 7)
- SIGLEC9 (sialic acid binding Ig like lectin 9)
- SLA (Src like adaptor)
- SLC11A1 (solute carrier family 11 member 1)
- SPI1 (Spi-1 proto-oncogene)
- TLR8 (toll like receptor 8)
- TMEM273 (transmembrane protein 273)
- TPSAB1 (tryptase alpha/beta 1)
- TREM2 (triggering receptor expressed on myeloid cells 2)
- TYROBP (transmembrane immune signaling adaptor TYROBP)
- VSIG4 (V-set and immunoglobulin domain containing 4)
- WDFY4 (WDFY family member 4)
